# peripheral nerve sheath neoplasm

Organism: Homo sapiens
Source: Alliance of Genome Resources disease annotations
Evidence codes: IEA electronic annotation

A peripheral nervous system neoplasm that is located in the connective tissue surrounding nerves.

Associated genes (1):
- LATS2 (large tumor suppressor kinase 2): implicated via orthology, IEA based on lats2 (Dre)

Further genes annotated to more specific terms (16):
- BGLAP (bone gamma-carboxyglutamate protein)
- KIT (KIT proto-oncogene, receptor tyrosine kinase)
- NME1-NME2 (NME1-NME2 readthrough)
- VEGFA (vascular endothelial growth factor A)
- MXI1 (MAX interactor 1, dimerization protein)
- NF2 (NF2, moesin-ezrin-radixin like (MERLIN) tumor suppressor)
- PRUNE1 (prune exopolyphosphatase 1)
- TP53 (tumor protein p53)
- NME1 (NME/NM23 nucleoside diphosphate kinase 1)
- NME2P1 (NME2 pseudogene 1)
- NF1 (neurofibromin 1)
- SMARCB1 (SWI/SNF related BAF chromatin remodeling complex subunit B1)
- KDM4B (lysine demethylase 4B)
- COQ6 (coenzyme Q6, monooxygenase)
- LZTR1 (leucine zipper like post translational regulator 1)
- NME2 (NME/NM23 nucleoside diphosphate kinase 2)

Identifier: DOID:3193
Synonyms: neoplasm of the nerve sheath; nerve sheath tumour
Parent terms: is a peripheral nervous system neoplasm; is a Nerve Sheath Neoplasms
Child terms with annotated genes: malignant peripheral nerve sheath tumor (2); neurofibroma (14)
